Carcinus maenas: curated Gene Ontology annotations
Source: UniProt-GOA
Evidence codes: IDA direct assay; ISS sequence or structural similarity; TAS traceable author statement

oxygen transport (biological process, GO:0015671)
- P83177 (Hemocyanin subunit 2): involved in, TAS PMID:2620501
- P83176 (Hemocyanin subunit 1): involved in, TAS PMID:2620501
- P83178 (Hemocyanin subunit B): involved in, TAS PMID:2620501

arginine kinase activity (molecular function, GO:0004054)
- Q9U9J4 (Arginine kinase): enables, ISS

oxygen carrier activity (molecular function, GO:0005344)
- P83177: enables, IDA PMID:2620501
- P83176: enables, IDA PMID:2620501
- P83178: enables, IDA PMID:2620501
